Set: Obesity (part 1 of 2)
Species: Homo sapiens
Database: Harmonizome dataset DISEASES Text-mining Gene-Disease Association Evidence Scores 2025
Description: An eating-related disorder in which excess body fat has accumulated to such an extent that health may be negatively affected. It is commonly defined as a body mass index (weight divided by height squared) of 30 kg/m2 or higher.. A status with BODY WEIGHT that is grossly above the acceptable or desirable weight, usually due to accumulation of excess FATS in the body. The standards may vary with age, sex, genetic or cultural background. In the BODY MASS INDEX, a BMI greater than 30.0 kg/m2 is considered obese, and a BMI greater than 40.0 kg/m2 is considered morbidly obese (MORBID OBESITY). (Experimental Factor Ontology, EFO_0001073)
Set type: disease
Association: gene-disease associations from automated text-mining of biomedical literature
Measurement: association by text-mining

Genes (6350):
LEP, INS, ADIPOQ, IL6, PPARG, CRP, TNF, UCP1, GCG, GHRL, IL1B, RETN, LEPR, RETNLB, PPARA, PPARGC1A, MC4R, SLC2A4, INSR, SREBF1, ALB, IGF1, FTO, AKT1, NPY,
POMC, IRS1, AGRP, CCL2, GLP1R, GPT, REN, PYY, FGF21, IL10, ACE, APOB, SIRT1, FABP4, TLR4, MTOR, AGT, LPL, CD36, LIPE, SCARB1, APOE, SHBG, SERPINE1, TGFB1,
NAMPT, SCARB2, PNPLA2, IFNG, ADRB3, DPP4, PNLIP, IL1A, PLIN1, FASN, CXCL8, ACTB, STAT3, PIK3CG, NR1H4, PIK3CB, PIK3CA, PIK3CD, ACE2, UCP2, FNDC5, ADIPOR1, SCD, PRDM16, GAPDH,
APOA1, GIP, CD4, PPARD, ESR1, BDNF, IL17A, IL18, ADIPOR2, SLC5A2, CIDEA, IL4, PTPN1, NFKB1, FOXO1, JUN, UCP3, IRS2, NOS3, LDLR, CEBPA, CD8A, HCRT, PXDN, PNPLA3,
PXDNL, CPT1A, TP53, HMGCR, FFAR2, RARRES2, MLXIPL, DGAT1, ICAM1, SLC2A2, VCAM1, GPBAR1, HIF1A, PTGS2, GPX3, CTNNB1, RBP4, ACACA, SOCS3, GPX7, GPX5, GPX2, GPX6, GPX8, MAPK3,
CCK, NPPB, MGAM, IL13, ACOX1, PIK3C3, IAPP, CASP3, NLRP3, TLR2, MMP9, CYP7A1, SI, HMOX1, EDN1, SREBF2, ITLN1, OXT, ABCA1, CREB1, CYP19A1, PRKACA, PRKACB, FFAR3, GPT2,
PRKACG, APLN, FOS, IL2, RPS6KB1, CRH, PTH, GCK, CASP1, MSTN, FFAR4, PRL, NFE2L2, SIRT3, CARTPT, GHSR, HSD11B1, DGAT2, IKBKB, IGF2, BCL2, ITGAX, AMY2A, CFD, GOT2,
TCF7L2, MC3R, G6PC2, CD68, ANGPTL4, GIPR, GSK3B, XPR1, MAPK8, ITGAM, NR3C1, G6PC3, SERPINA12, BGLAP, SH2B1, CCR2, CCL5, PMCH, PTEN, JAK2, CETP, MYD88, CNR1, APOC3, ATP12A,
ATP4A, GNRH1, PDK4, AGTR1, TFAM, KLB, XDH, PLIN2, SELE, DIO2, PLG, LCN2, PPARGC1B, IL5, PCK1, AMY1B, CYCS, IGFBP1, PER2, TMEM18, PPY, ERN1, GCGR, ACLY, FN1,
MRC1, XBP1, NR3C2, LIPC, SLC2A1, OCLN, SIM1, CXCL10, STK11, NR1D1, HSPA5, CPT1B, IGFBP3, PTPRC, IGF1R, ATF6, ADRB2, GDF15, NFKBIA, APP, AMY2B, F3, IRX6, EGF, ESR2,
CLOCK, KISS1, PCSK1, CCL3, CYP2E1, CST3, IRX3, SPP1, IL33, CIDEC, FFAR1, IL22, NPPA, AHR, ABCG1, MYH14, PCSK9, CYBB, CRY1, FOXP3, FOXO3, TBC1D4, MYC, TM6SF2, SST,
AMH, TJP1, ERBB2, NOX4, F2, DNAH8, AHSG, PCK2, CSF2, ARG1, SLC5A1, SRC, VWF, PON1, LOX, LPIN1, CXCL1, HSD11B2, APOA5, HP, TIMP1, MFN2, CPT1C, MGLL, MPO,
INSIG2, EGFR, SOD2, GNPDA2, TMPRSS2, PPIG, CEBPB, MCHR1, MMP2, FGF7, FGF10, HDAC9, MTTP, FGF18, TNFSF11, DRD2, FGF5, FGF4, FGF9, HNF4A, FGF6, BAX, CCND1, FGF17, GHRH,
FGF16, FGF8, PGR, ATG7, SLC27A1, FGF20, NEGR1, PECAM1, FGF3, FGF2, TMEM26, KEAP1, TRPV1, FGF22, MYF5, CPT2, LGALS3, NR0B2, SLC25A19, NR1I2, CDKN2A, ELOVL6, ACACB, HAMP, CAV1,
BBS1, ACSL1, TXNIP, GSR, BECN1, SMAD3, SIRT6, NUCB2, CKM, CYP3A4, SELP, RPTOR, FGF19, ELOVL3, ACOX3, STAP2, NPY2R, PKM, MAF, STAT1, ANGPTL8, CD163, H6PD, CKB, CKMT2,
COL1A1, MMP3, AKT2, CKMT1B, ULK1, BRCA1, AR, IL15, ALMS1, CCL4, TH, EIF2AK3, TAS1R3, HTR2C, MMP13, CRY2, KNG1, NGF, IGFBP2, SEC16B, DDIT3, ELN, DLK1, ATG5, TRH,
IFNA1, RUNX2, PLAT, NR1H3, ESRRA, DNMT1, KCTD15, SLC27A4, CEBPD, MBOAT4, CCN2, CDKAL1, CMKLR1, GPR119, TXN, ATF4, SIRT2, IFNB1, LPA, ATM, H3C12, ACADM, MTHFR, H3-5, H3-4,
AGER, H3C13, ABHD5, FCGR3B, CD44, ACADL, TNFRSF11B, FABP2, EPO, SLC2A5, H3-3B, FCGR3A, MMEL1, CXCL12, IL7, KHK, ARRB2, CS, CD274, CSF3, KCNJ11, ARRB1, ADCY3, SMAD2, FGF23,
CALM3, MAOA, HCAR2, FADS2, GHR, CDH1, NRF1, CCKAR, TNFRSF1A, BBS2, CSH1, SLC30A8, LBP, KRAS, TAS1R2, NTRK2, FBXO32, CSH2, NOS2, HNF1A, ACAN, RPS6KB2, APOC2, IL1R1, FAAH,
TAC1, ABCG5, FABP3, SLC6A4, NQO1, APOA2, EIF2AK2, OLR1, ANGPTL3, KDR, FADS1, BBS4, GC, CALML3, CALML6, FABP5, DNM1L, CALML4, HMGB1, CCL11, CALML5, COX4I1, TLR9, GFRAL, KLK3,
CAMKK2, G6PD, GAL, NPC1L1, BMP7, MTNR1B, GPAM, RXRA, NTS, APLNR, BRCA2, C3, TTR, ALKBH1, TLR5, HDAC3, HGF, CYP27A1, CYP1A2, CYP8B1, RHOA, BCHE, ALKBH5, LTF, ANXA5,
HSP90AB1, HSP90AA1, HMGCS2, MBOAT7, PLIN5, MME, IDE, IL1RN, FABP1, AKR1B1, AVP, CD34, CLDN1, KL, SQSTM1, CSF1, MTCH2, SOD1, MYOD1, ENG, NRG4, CCR5, HSPA4, AFP, IDO1,
FURIN, CD86, HPRT1, CASP9, IRX5, LYPLAL1, BCL2L1, CXCR4, TBC1D1, TRAF6, CD40, GLB1, PER3, ZNF423, ENHO, CYP17A1, CX3CR1, NOX1, AQP7, AIF1, SFRP5, MRAP2, PINK1, ACHE, MAGEL2,
CISH, CLDN7, PGF, CASP8, MMP1, ARG2, EPAS1, TREM2, INSIG1, METTL3, COX7A1, TFEB, TBL1X, TLR3, MFN1, ABCG8, TSC2, BMP2, NPY5R, BMP4, CRTC2, LCAT, IL6R, GH1, DNMT3A,
TBP, PC, KLF4, STAT6, SLC27A2, NCF1, ADRB1, COMT, DUOX1, GPER1, PARP1, CTLA4, FIS1, SOX9, PTS, TFRC, BBS10, HMGCS1, SPTLC2, STAT5B, STAT5A, SERPINA1, MAOB, NPY1R, NR1I3,
HTR2A, MAP3K5, ELOVL5, PCNA, NR5A1, CCL20, NOS1, SPTLC1, SMAD4, SLC6A3, FST, ADAM17, KLF15, CYP1A1, MAP1LC3B, SLC2A3, GNB3, REG3G, IRX1, CDKN1A, CX3CL1, CYP27B1, IRF3, PDX1, VDAC1,
MC5R, APOA4, RELA, EGR1, CYP2R1, FLT1, SIRT4, WNT10B, NOD2, CD40LG, THY1, OXTR, POTEF, CTSS, CDH13, PTPN2, SOST, SIRT5, CYP2C9, ACSS2, NCOR1, OPRM1, GK, HDAC1, AASDH,
CXCL9, TLR7, VLDLR, CPE, KRT18, PDE3B, MAPT, BBS7, MYH6, NDN, SIRT7, CYP2C19, SPTLC3, GCKR, EP300, ADAMTS5, SCT, IGF2BP2, IL9, RICTOR, BACE1, TPH1, PDYN, RHO, SGK1,
AZGP1, ABCC8, FGFR1, NKRF, DICER1, MB, TNNI3, METRNL, PLTP, NRIP1, KCNQ1, METTL14, ADM, CHUK, DUOX2, SNCA, XCR1, THBS1, NPR3, GH2, CD9, MAPK1, ATF3, PSEN1, CD80,
HHEX, ADCY8, GNAS, SAA1, EPHX2, MYOG, GATA3, B2M, FGF13, DNMT3B, KCNA3, APPL1, EBF2, CYBA, MIF, CYP24A1, SNRPN, GK2, EIF4EBP1, CYP11A1, CXCL2, CXCR2, LIPG, JAK1, CD19,
GAST, PDGFRA, HCRTR1, BBS5, HSD17B13, GPR55, MLYCD, MC2R, LDHA, ABCB11, KAT2B, GNAQ, CLU, CDH5, NPAS2, CYP7B1, ELANE, SHH, ESRRG, ALDH2, WNT5A, CDK5, HDAC4, MEST, RHEB,
TBX21, GPX4, CTSB, NEUROG3, CXCL5, PLA2G7, SLC27A5, CCL28, PRKG1, WTAP, KISS1R, BMP8B, BNIP3, PRKCZ, RYR2, PRKAA1, RPLP0, SAA2, HAVCR1, GJA1, SOCS1, CERS6, FOXA2, ITGB1, TERT,
CYP2D6, THBD, APOC1, NR4A1, SPARC, EIF2S1, KIT, PFKFB3, NT5E, IRAK1, F7, MAPK9, APOM, SPX, PRLH, NTRK1, MAPK14, SLC2A9, LRP2, PDE5A, LGALS4, STAR, PRKAB1, FAIM2, SCAP,
TNFRSF1B, IDO2, RPGRIP1L, PLIN4, ANGPTL2, PTGS1, COL3A1, TRIM63, PPIA, PLIN3, BBS12, FSHR, METRN, PYGL, NAPEPLD, BBS9, FASLG, ADAMTS4, FAP, SELENOP, NEUROD1, GSDMD, SCD5, ACADVL, PTX3,
COL1A2, ACSL5, KAT2A, CREB3L3, HTR2B, ENPP1, C1QTNF3, TIMP2, ADAMTS3, TGFA, FGFR4, PTPN11, PDGFRB, NNMT, BRAF, BCAT2, NOD1, DEGS1, IL3, NOTCH1, FGF1, ACAA2, RAPGEF4, SLC10A2, FMO3,
CEL, SPHK1, THRB, MMP12, SESN2, LY96, APOL1, CD38, ORM1, MOGAT1, SERPINC1, CAPN10, RPS6, VEGFC, PRKCA, CRHR1, CP, CD28, HADHB, STUB1, REL, ADGRE1, HTR1A, SP7, AIM2,
CNTF, PIK3R1, TTN, CSF1R, IDH2, GATA4, CXCR3, PDCD1, SDHC, LTA, LIPF, PRKN, ALOX15, DUSP1, RAPGEF3, EHHADH, NPR1, NFIL3, AWAT1, GPAT3, IGF2R, LRP5, TAC3, PYGM, GFAP,
HK2, TSLP, HSPB3, PYGB, CCRL2, CCR7, GZMB, NLRC4, SDHB, PEMT, GUSB, TEK, MC1R, FKBP5, NPHS1, CDK2, MMP7, FBN1, ATG12, NCAM1, BCKDHA, OSTF1, ANGPT2, TLR1, LIF,
ACSS1, HIF3A, SLN, GSTM1, SUCNR1, KLF2, SNAI1, GDNF, GAD2, MUC2, HDAC2, AGPAT2, NLRP1, ACO2, NFE2, SOX2, KLF14, TNNT2, ALOX5, GRB14, ACP5, NANOG, BRS3, CBS, ACSL4,
CHI3L1, IL11, POU5F1, CDK4, ALPI, IL33R, TFAP2B, CASR, MAP2K1, VIP, CD63, PLAU, YTHDF2, IL17F, ORM2, AGTR2, CES1, C1QTNF12, LRP1, SELL, P2RY12, DFFA, CD69, MMP8, EIF4E,
CTSL, NNT, CTRB1, EZH2, SHC1, DKK1, THRSP, WNT3A, GCLC, PLEK, SLCO6A1, MECP2, TBK1, PPP1R3A, LHCGR, CANX, SORT1, GGT1, ERVW-1, HBEGF, ENPP2, TAS1R1, SERPINA6, PFKM, TRPV4,
ITPR1, ADCY5, ABCG2, SP6, HSD3B1, ALPL, HLA-DRB1, OGA, NLRP6, BSG, CCL7, PRF1, POSTN, DAGLA, CYP11B2, NKX6-1, ANGPT1, DCN, BIRC5, YTHDF1, OSM, ITPR3, TRPA1, DNTT, CYP2B6,
GPIHBP1, NNAT, HSPA1B, PYCARD, GRN, PAX7, ELOVL2, CTSK, ACSL3, TDO2, IDH1, A2M, PLA2G2A, PRKAA2, IL4R, RORA, CALCR, IFNA2, BCL2A1, NFATC1, LALBA, CYP1B1, WNT1, ACO1, FCGR1A,
PLEK2, CTRB2, TAS2R38, PPP1R3B, ATG16L1, TGFB2, IKBKE, GGTLC3, ALDH18A1, PRKCB, CRHR2, LIPA, EIF2AK4, UGT1A6, CGAS, TMEM37, SLC16A1, LRTOMT, MT1E, MDM2, GPAT4, BCL2L11, PAPPA, TNFRSF9, TBX15,
SLC30A10, NMU, MFF, ARNT, MAP1A, GSK3A, STC1, CAMP, CCNL2, LEAP2, NOCT, TBX1, ECHS1, ALDH7A1, FOXC2, LMNA, HADHA, IL7R, CALR, DLG4, PSEN2, MKRN3, BSCL2, MLH1, NPC1,
SMPD1, PPIF, PTPRN, NHLH2, CFTR, LBR, SLC9A3, CDC42, CXCL16, CDH17, AOC3, ANGPTL6, TGFB3, SLC35A2, OMA1, UGT1A4, SOD3, RASA1, ERVFRD-1, CLEC10A, PPM1K, PCSK2, CCNA2, SMAD7, SP1,
AXIN1, HSP90B1, GRB10, TGFBR1, LGR5, SLC25A20, CD1D, IRF4, MCHR2, UGT1A1, ADORA2A, GSTP1, ALDH1A1, EDNRA, PRLHR, CLDN5, MCU, MOGAT2, CLEC7A, PIK3C2A, COL2A1, ERV3-1, GLUL, NCF2, E2F1,
CCR6, UGT1A8, FOXO4, FABP6, GLS2, FUT2, H2BC21, NCOA1, CRAT, HADH, PAX4, UGT1A10, YTHDC1, UGT1A7, GLS, DROSHA, CDH2, S100B, CLPS, COX4I2, VEGFB, MAPK12, NES, HPGDS, TRPM5,
HBA2, TLR8, PROM1, TIMP3, CAMK4, PDE4A, NR1D2, DRD1, PF4, TGFBR2, KITLG, RYR1, TYK2, SDHA, MLST8, HNF1B, PTGER4, GLP2R, PRKD1, HFE, NKX6-2, CTCF, MET, ACADS, CTH,
CXCL11, DEPTOR, SOCS2, GPRC6A, FUNDC1, HMGA1, TLCD3B, IFT88, ADRA2A, CTSD, TET2, TG, SLC2A12, FAS, H2AC18, H2AC20, IKBKG, AREG, ATP2A2, CEACAM5, CERS2, HBA1, CD24, TOMM20, CLDN2,
MTR, DBI, SAG, MUC1, SLC22A12, SLC15A1, CTRL, CADM1, ABCB1, LAMP1, DHCR7, ACTA2, SYP, MGP, GABARAPL1, CCR1, TET1, GYS2, MAPK11, CD81, SLC17A6, EDNRB, KDM1A, FDFT1, DRD4,
ADCYAP1, G0S2, SQLE, GRB2, NRP1, ZEB1, PTK2, BHMT, BCKDK, JAZF1, LRP6, PLA2G4A, SPI1, GRK2, CACNA1C, CREBBP, AGO2, ARID5B, LYVE1, IL17RA, WFS1, FPR2, FCGR2B, CDK1, CREBRF,
RBFOX3, CCL22, GCLM, C1QTNF9, EPRS1, RELB, IL37, PAX6, RAG1, KLF5, TCHP, RARA, FLT4, HSPA8, TUB, GDF5, FOXM1, PGK1, SLC10A1, ADAM10, MAPK13, NR5A2, NRXN3, KDM6B, CFH,
AKT1S1, GRP, MEF2C, ELAVL1, INPPL1, PM20D1, CA2, PDK2, HSPB1, LTB4R, KDM3A, IGFBP7, IFNA17, ITGAE, XIAP, RBL2, WT1, ITGA2B, LMNB1, CDKN1B, NPHS2, IRF7, MAPK7, DDIT4, GNRHR,
UQCRC2, ROCK1, NTSR1, HMGA2, NMUR2, CDKN2B, GLI1, ITGB2, NOX5, CAMK2G, MCL1, YAP1, VIRMA, PI3, FMR1, TRIB3, MAP2K5, ATP6AP2, FCGR2A, HDAC6, TPO, KLK15, MMP14, HTR1B, MED13,
EPCAM, TMC6, CCL17, CXCR1, ANXA1, COL6A3, TLR6, ACSL6, FAT1, SLC32A1, S100A8, ANKK1, HRH3, C1QTNF1, ABCB4, FBP1, ACVR2B, SYN1, APOD, NDUFB8, TSPO, OPA1, CXCR6, ASIP, ACOT2,
IRF1, FYN, FGFR2, S1PR2, LECT2, SORD, GABARAPL2, SERPINF2, PIWIL1, DHRS11, TRIB1, IL2RA, TNFSF10, C3AR1, LAP3, RABIF, STEAP4, VCL, CHGA, SYK, SDCCAG8, GLRX, GNAT3, CCL8, MMUT,
ACKR2, TXNRD2, IGFBP5, CREM, ABHD6, KCNH2, HAVCR2, F8, IP6K1, PRSS1, GPR42, SPHK2, PIWIL4, TYR, SLC16A3, RARS1, CHAT, IL16, TRPM8, MYH7, PRTN3, GPRC5B, VTN, CXCL14, VEGFD,
COL6A1, ATG13, HRH1, PTHLH, CCL19, RET, SERPINA7, CMA1, SLC51A, GYS1, RPS6KA1, LAMP2, SOAT1, CROT, YTHDC2, BGN, PDPN, CCR3, GALP, TNFSF12, MSH2, DBH, SDC1, JAG1, GPR84,
CCNB1, ENTPD1, PAEP, PTGES, SMPD2, PRDX3, TXNRD1, CITED1, ETV5, GFPT2, GDF11, FSHB, DGCR8, SLC27A6, GUCA2B, IFNA4, CISD1, LMF1, KLRK1, TNFRSF10A, UBE3A, YY1, PRKCE, MERTK, IFNA13,
CCND2, OGT, CA1, SLC5A8, TXN2, OXCT1, ATG14, SOX3, HSPD1, PHGDH, ATP10A, PTGDS, SLC39A8, NPPC, KLF11, PROX1, MYH2, LPCAT3, IFNA21, IFNA10, GFPT1, CEP290, ACOT11, BDH1, ATP2A1,
GRIN2B, IFNA5, OPTN, ASAH1, IFNA6, IFNA8, SLC2A8, IFNA16, EGR2, PRCP, CA3, IFNA14, USF1, SLC6A2, IFNA7, DAGLB, PLA2G10, ACOT1, BLVRA, CSN3, PDPK1, ANPEP, PRKAG2, HSPA9, CTSG,
HNRNPC, RBM15, CLDN3, YTHDF3, ATG3, RIPK1, COMP, MSR1, DDAH1, CRYZ, FPGT-TNNI3K, MLN, H4C6, CERS1, GATA2, STRA6, MTIF3, HDAC5, CXCL13, PKLR, HSPB2, SLC16A4, ADA, MT2A, RORC,
ADH1B, CIDEB, CNR2, MSRA, FSTL1, GPR18, LEPROT, IHH, BNIP3L, OGG1, RB1CC1, MSH6, F11R, CD200, SERPINF1, ENO1, SLC38A2, SSTR3, LPAR1, EHMT2, COL18A1, CTF1, OSTN, SLC1A5, PIR,
NMNAT1, IMMT, BCO1, AKT3, MAP1LC3A, IRF5, CDK6, CHEK2, ALPP, NEFL, UCN3, CUL3, LPIN2, SCGB1D4, CCL21, GPD1, S100A4, SNAI2, MAP3K7, C4A, PARK7, MYH4, TNFRSF10B, TWIST1, SLC25A14,
YIPF1, KLF9, AQP3, RAB8A, NPFFR2, PTGER3, BHLHE40, ADAMTS9, RARB, TSG101, TNFSF13B, GDF1, CADM2, APAF1, EGLN1, TFPI, CCNA1, CD27, SLC18A2, NCR1, C5AR1, GATM, PRKAR2B, CYP2C18, HTT,
MAP1S, DHCR24, SULT2A1, TGM2, UCN, TREM1, SRF, IFNL3, B3GAT2, NPY4R, HMOX2, GAD1, PDK1, EHMT1, ZBTB16, CCR9, CYP2C8, POLE, NLRP12, MBTPS1, TNNI3K, SLC27A3, LZTFL1, MBL2, OPN4,
MYB, MAP1B, MEF2A, SNAP25, COL4A1, S100A12, APC, ACTA1, RPL19, PSMD5, TOMM40, LPXN, CYP2J2, PFAS, IL18R1, ZIC1, SFRP1, SERPINA3, KSR2, REG3A, PRKCD, GLIS3, ACVR1C, GHRHR, H4C7,
IFIH1, IGF2BP1, CAMK1D, DENND1A, ATF2, IRAK4, ANK1, WNT4, CYP2A6, PDGFB, MAVS, COX5B, CERS4, PLPP3, PROK2, DDAH2, CDC123, NR1H2, BMPR2, QRFP, PMS2, GOLPH3, MAP2K4, YWHAZ, HNRNPA2B1,
TAGLN, JAK3, FRZB, IFNAR1, MAPKAP1, DNAJC27, LAG3, BAAT, SRY, RUNX1, NELFCD, AXL, CFB, GSTA4, KLF6, SLC7A5, CD74, CD47, KIF3A, TJP2, BBIP1, CCN5, ARID1A, SLC7A1, HCAR1,
HRAS, MAP2K3, ME1, METAP2, GATA6, AANAT, CD55, FOSB, ANXA2, PEG3, CFLAR, SLC5A11, CCN4, SLCO1B1, RPL13A, COBLL1, CA5A, TNFRSF25, TRAF3, SIK2, ITGB3, PALB2, SLC40A1, CEP19, SLC6A19,
SFRP4, ERBB4, PTER, EBF1, PNOC, PRKAB2, RIPK3, MYF6, ALOX5AP, TET3, PRLR, CASP7, FOXA1, AOC2, NTN1, APOH, NR4A2, SLC22A1, TRIM32, ALPG, THRA, PFKP, CALCRL, ETS1, METTL16,
GAS6, UGT2B7, PCSK5, ARL13B, ERO1A, ACAT1, ASPG, PLPP2, TRPC6, RIC8B, NPR2, IRS4, NOTCH2, KRT19, NGFR, PGD, IL6ST, NCOA3, PLAAT3, NFKB2, CDKN3, EXOSC4, DNAJB9, NUDT3, FBL,
SLC51B, IFT172, CD276, PLAGL1, CCKBR, HSD17B1, AXIN2, UGT1A9, FGB, CD209, PLCB2, FH, HLA-DQB1, ADORA1, F2R, XPO5, ESM1, SULT1E1, LCK, RAC2, FGFR3, GDF3, PRDX1, MAFB, IL23R,
CYP11B1, SLC25A27, MYL2, ICOS, TNFAIP3, FADD, KLF3, OGN, RAI1, MGAT1, ILK, SMPD3, SIGMAR1, BCAT1, AACS, ATP5F1B, HLA-C, FSTL3, SUCLG2, CERK, LCT, SH2B3, TKT, TPH2, TIRAP,
CDX2, VIM, SLC13A5, SMO, SCN5A, LCLAT1, UGT2B4, NCOA2, HCRTR2, HOXC9, ACTN3, ALDH1A3, DIO3, DLL4, VGF, KLF7, TCF4, ABCC2, GNMT, NOG, P4HB, BMP6, CYP21A2, ITPR2, ALDOB,
GPC3, HLA-DQA1, PDCD4, CA9, CD300C, PPBP, PENK, CCL13, CA4, GRIA1, SLC11A2, CCL18, GUCY2C, DEFB4A, NR4A3, ABL1, PRKAG1, DUSP9, NCF4, ALK, DUSP12, PTGIS, ZC3H13, BRD4, TULP3,
RLN3, PRKAG3, CSN2, TACR3, GPR35, ATP5F1A, CAMK2A, GNA12, MMP10, CD33, SETD7, UGCG, SULT1A1, ITGA2, GPR75, TIMD4, CAVIN1, CUTC, GADD45A, TNMD, ZPR1, HK1, CERS5, RPL32, SOX6,
EEF2, SORL1, AOC1, CDKN1C, LUM, IL10RA, ORMDL3, RAMP1, KDM6A, CLDN4, TFF3, SELENOS, ACAA1, TIMP4, FOXO6, CHIA, FABP7, PTPN22, UGT2B15, FDPS, DNAJC3, MYH1, NR2F2, AMBP, TAAR1,
ACVR2A, TSHR, CPB2, PASK, STAT2, HLA-B, KLRG1, CA6, TIPARP, SLC9A1, PON2, MAS1L, ELOVL1, PPIB, ATP7A, GLO1, TKTL1, SLC25A1, TRPC5, NOTCH3, VASP, LRAT, NCOR2, NFE2L1, AGPAT1,
DUSP6, FBXW7, TKTL2, DHFR, GPR39, FGA, STIM1, MYLIP, ANXA8, TARDBP, GSTM2, BTK, SLC16A11, AKR1C3, PYCR1, KCNA5, GPC4, NTF3, IFT27, CYP39A1, LIN28A, PIK3R2, MAFA, PDE4D, RRM1,
AMPD1, HTR6, ATRN, GPNMB, PDP1, CHIT1, FTH1, DENR, CXCL3, CYP51A1, RAG2, AQP9, PEG10, SEMA3A, IL1R2, CYP3A5, MUC5AC, MLKL, PRG4, SFRP2, PSMA7, FITM2, CTBP1, SLC22A3, GJA5,
MYH11, GALR2, LY86, CH25H, PFKFB1, NMB, POC5, EIF5B, GLI2, NPY4R2, ISL1, SESN1, CYP26A1, HSD3B2, UMOD, RARG, ODC1, DMD, PDIA3, ALDOA, DCX, TPI1, MKS1, RXRG, EDEM1,
ERBB3, PTCH1, CLEC4E, MAT1A, BCL6, AFM, SELPLG, HOXA10, RAD51B, TTC8, KCNJ2, SAT1, ARL15, ENTPD2, MEFV, AQP2, CA12, VAMP2, CASP2, TAB1, FKBP4, CCL24, TPM3, UGT1A3, LPIN3,
TRDMT1, GREM1, NPAP1, ADD1, STAT4, PFKL, HDAC8, PDGFA, BDKRB2, PID1, CCN1, RAB5A, PFKFB2, CA7, PANX1, VPS13B, NTF4, CLEC4F, DYRK1A, NFATC4, HDAC11, ZFP69, NDUFA9, RUNX3, ITGAL,
UGT2B17, ECH1, AKTIP, PON3, SMARCA4, SERPINB2, PDCD1LG2, RBP1, GRIN2A, SLC6A6, LEF1, NPFF, BMPR1A, NPFFR1, LGALS3BP, P2RX7, CLPP, GUCA2A, UCHL1, SLIT3, PRDX2, THBS2, PHOSPHO1, MAP2K6, CUBN,
AHRR, CAP1, NCAN, GSN, NMS, LYN, CAV3, IL32, TCF21, PF4V1, EGLN3, NMBR, TNFRSF12A, F10, TIGIT, PLA2G1B, HTR3A, RGS2, IBSP, MAP4K4, ERP44, CTNNBL1, PCSK1N, CERT1, FLNA,
UGT2A3, IGFBP6, MX1, ENO2, MCAM, SGMS2, CRTC3, SOAT2, PNMA3, ISG15, MSMO1, CYB5A, ABCA7, RSPO3, GDF2, CTBP2, UGT2B10, RORB, SCLY, IRAK3, UGT2A2, PDHA1, PRDM2, BMI1, H2AX,
PADI4, FOXG1, COMMD3-BMI1, HMG20A, LGALS1, FKBP1A, LHX8, PCYT2, NMUR1, NRAS, QPCTL, CILP2, VCAN, LOC112694756, PIGR, S1PR3, INS-IGF2, AGPAT3, PITX2, ACVR1B, FPR1, GDPD3, VIPR2, AMPD3, BCR,
CCL1, ALOX12, FLG, DVL1, RPS6KA3, HOXA5, ACOX2, KRT8, CARD9, AMPD2, TIE1, TRPV2, SLC1A2, SLCO1A2, SLC3A1, EPHX1, CFL1, IL1RAP, THPO, SLC22A8, CHKA, NOX3, ADAMTS13, GSTA1, NBR1,
ASS1, BDKRB1, ITIH4, AOX1, PI16, HSPG2, IGFBP4, AHCY, TSC22D3, PAX3, EFNA5, PTPRD, CTSC, JUND, RAB11A, SUV39H1, NUBP2, SLC25A5, CXCR5, IRF8, TRPC1, SYN2, POLI, PPIP5K1, ALDH1A2,
CCL27, LONP1, NMNAT2, ESRRB, MLXIP, S1PR1, PRR5, PTK2B, DPP9, IP6K3, TREH, PIEZO1, UGT1A5, CTRC, BCO2, LIFR, NEIL1, FLT3, LINGO2, RELN, GDF9, ALKBH3, KCNMA1, PRMT1, PLAUR,
PAH, C5AR2, LACTB, ADRA1D, PPP3R1, RPS18, UGT2B28, OLFM4, SLC6A14, BRD2, PRSS58, DNAJB1, MED1, DNMT3L, CD5L, HSD17B12, NFAT5, PSRC1, CCNE1, MYOCD, CORIN, DGKB, SAA4, FGR, PRKD2,
SESN3, ITGAV, UGT2B11, CA13, HMGCL, SPINK1, PLCG1, HLA-G, MBP, FLG2, TCF7, RSPO1, ACOD1, HLA-A, PRKD3, SDC3, MDH2, CA5B, GADD45B, PDGFC, RB1, PIK3R4, GRM5, TYRP1, BHLHE41,
RUBCN, NRG1, RAC1, MUTYH, SUMO1, TRAPPC9, HBB, AVPR2, SNAP23, ZEB2, SCN10A, PRXL2A, GGPS1, RHAG, PFKFB4, MANF, ADRA2B, ENPEP, C1QTNF6, LPCAT1, SORBS1, SLC38A5, VNN1, OGDH, HPGD,
TBX3, PHOX2B, LOXL2, KYNU, APEX1, SIGLEC1, RXFP3, P2RY2, LTA4H, DLL1, ITGA1, IL19, GPD2, ASAH2, AGFG1, ATXN2, MPC1, IL17C, NF1, TERF1, RAF1, RBPJ, KLRC1, CYP4A11, C1QL3,
SLC1A3, PDE4B, SLC60A2, IL25, CALCOCO2, MFGE8, AQP10, NEDD4L, DDOST, CCN3, EOMES, PTGDR, F13A1, LGR4, GPI, ARMS2, HLA-DQA2, FETUB, ACOT4, TLE3, B3GAT1, IL34, OAS1, GP6, CUX1,
DIABLO, GABARAP, MGAM2, PKD1, ADK, MPST, UQCRC1, COL5A1, TNFRSF4, SLC47A1, RBFOX1, SLC5A4, NPVF, GP1BA, SP3, TBX5, RIPK2, SLC38A3, FGG, PROCR, HSD17B7, PKD2, TRAF2, IFNAR2, SDC4,
TOR1A, SLC29A4, BECN2, SMAD6, MAP3K1, MTHFD1, PRKCQ, ACER2, SGMS1, SLC38A4, LDLRAP1, SRXN1, CXCL6, PDE3A, MYT1L, HOXC8, TMEM11, SIRPA, NT5C, ID3, BMP15, PTH1R, TFAP2A, PRKAR1A, CELSR2,
HYOU1, ATG4B, PHB2, NKX2-2, SLC12A3, LIN28B, ADCY9, KCTD13, RAMP3, APCS, POLDIP3, DKK2, DHFR2, PVALB, PROKR2, NFATC2, ANGPTL1, MSX2, SLC36A2, DRD3, ATF5, SFTPD, CFL2, RPGRIP1, MIEF2,
ONECUT1, NDUFB6, ACAT2, SLC3A2, EPOR, MMP11, ABCC3, KLF10, TYROBP, TIGAR, TCF3, CBL, IL5RA, MTNR1A, RETSAT, EEF1A1, KLRB1, GP2, WNT5B, DHX58, QPRT, STAG1, IGF2BP3, PTGER1, STX16,
IRGM, PRDM1, LGALS9, CSNK1E, UCN2, COL4A2, BCDIN3D, ITGA4, PSAT1, TMC4, COL10A1, SLC7A11, EDN3, TSC1, SHPK, GLI3, CD2AP, SLC22A2, PRDX5, TRIM72, CASP4, PCSK7, INSL3, GDPD1, FUT4,
PACS2, MFSD2A, CYB5B, HSD17B3, SH2D3A, ATG101, SLC39A14, WDTC1, TUFM, PRRC2A, SYN3, SYNPO, HSD17B4, INPP5D, SERPING1, ROCK2, PRSS3, TSHB, SIM2, PTPRN2, GATA1, ESAM, ADM2, CREB3, CD3E,
PLK1, FOXA3, RRAGC, FMOD, PMAIP1, CBR1, BMP3, OSBPL8, CHEK1, ACSM3, SCIN, CD1C, CEACAM8, SAMM50, CACNA1D, SIK3, SLC12A2, NFATC3, GPR32, COX5A, INSL5, CAB39, DLX5, AMBRA1, IFITM3,
PPP1R15A, GADD45GIP1, GPAT2, PLA2G2D, MTRR, EIF4G1, TNFAIP6, TCF20, RCAN1, CHD7, WNT10A, TNFSF14, PICALM, LMNB2, IL10RB, BMP1, TACR1, HPX, SCTR, OFD1, CA14, BBC3, CES2, TRAT1, TEF,
SERPINE2, PROP1, MAT2A, THADA, GALR1, ALCAM, RAB10, LGALS12, CTSV, CAST, APOBR, PTGDR2, RBM15B, TP53INP1, TNKS, ITGA5, ECE1, RGN, ADRA1A, TMEM160, MOG, UVRAG, COL6A2, KCNK3, HAS2,
GPLD1, FOSL1, POLR2D, WDPCP, NEIL2, CHRNA5, RUNX1T1, SIK1, NKX2-1, ADCY10, DOCK7, PRKDC, TRIM25, C4B, TRPM7, CD83, PPP1R3C, HNF4G, YBX1, PLD6, LRP8, HSPA1A, GZMA, SLC12A1, TMBIM6,
ARAP1, AVPR1A, XRCC6, RRM2, TAT, PREP, DBP, NEDD4, PLA2G2E, EPHA1, MTPN, STX4, QRFPR, P4HA1, PTN, DDC, NPBWR1, F9, GPR161, IFNL1, WNT3, KCNN3, TRADD, CCL26, TYRO3,
SOS1, RPS6KA2, LCORL, RAB18, RRAGA, CHRM3, TRPC3, HSH2D, PLA2G5, CD59, ID2, GPR19, CYP46A1, EGLN2, CARM1, SHMT1, SLC22A11, GSTA2, BIN1, GAP43, ELOVL7, NFKBIB, HTR1D, LRRK2, ULK2,
FOXP2, TFE3, C1QA, SLC25A6, GSDMA, GPR142, CCL25, SLC22A5, DUSP10, MYBPC3, ERFE, AQP11, ZFP36, RAMP2, ASNS, COL4A3, PDP2, CEBPG, MBTPS2, TRPV3, NR2C2, SLC16A7, POU2F3, RAB27A, NRXN1,
IFT74, ATP2B1, ID1, IL23A, BIRC3, FAM13A, SERPINB1, SORCS1, S100A9, CNTFR, GFER, SLCO2A1, BAMBI, SLC6A8, KDM4B, MARK4, AQP8, EREG, RASSF1, CRYGC, SOX4, DEFB1, SELENOM, ADAM12, SYNE1,
AURKA, CASP5, IFNGR1, SMAD9, ABCC4, HRH2, KCNN4, SERPINH1, IL38, WNT2, CDO1, ACAD10, RBMX, VHL, MAP3K11, AMFR, PDGFD, FLCN, SIN3A, FBN3, GPR50, UBC, ABCC1, F5, CAPN1,
FOXP1, SEMA3E, TSPAN8, BCL3, AGMO, LPAR5, RFX6, RXFP4, HDC, PGC, HNMT, NMRK1, BSX, NPC2, SLC38A1, CALB1, CTCFL, TRIM28, KLKB1, NOTCH4, NEK7, LSS, SLC25A44, GNLY, NADK,
TRHR, RGS4, GADD45G, PTGIR, ASPN, TGFBR3, NR0B1, GALNT2, PRDX4, CAV2, OSBP, ADCY6, AQP5, RREB1, IFT20, POLR2A, NAAA, SLAMF1, BBOX1, PTGES2, TNFSF15, CAPN2, ARNT2, CNDP1, GALR3,
C1S, GFI1, FGL1, CEP164, DEFB4B, MYOM2, MITF, IRF9, CLPB, ADH1A, P2RY1, HNRNPDL, SKP2, KMT2A, MEF2D, MAGEH1, BUD13, SETD2, MGMT, CES3, IDH3A, CYP4F2, CFP, IL31, ABHD12,
CMIP, STX1A, PRODH, GRIA2, NKX2-5, ATP5PF, HSPE1, IFIT1, SARM1, SLIT2, SP9, ESCO2, ITGA6, MRPS7, STAB1, VKORC1, NISCH, WNT6, SERPINI2, KLRD1, GABPB1, ARRDC3, ARF3, BTRC, SHMT2,
SDF4, OXR1, IPMK, ZC3H12A, PARL, PEX11A, LPO, ORAI1, SLC16A2, GTF2B, MEN1, TSKU, RBP2, MARVELD2, C1QB, KAT5, COPA, CRABP2, LPP, H1-0, IL18BP, SNRNP70, FOSL2, ARF1, SLC17A1,
MCAT, CITED2, KRT7, TULP1, FOLR2, VSIG4, CCDC80, PGAM2, TNFRSF11A, MIEF1, PTBP1, BIRC2, CA8, PER1, SULT1B1, SRD5A1, GRK5, DAPK1, PXN, PPP1R1B, ADAMTS1, MVK, WNT11, LNPEP, ACTC1,
WRN, S100A7, ZNF608, WNT7A, DKK3, MUC5B, AKAP1, INO80B, PEPD, IDI1, ESCO1, HERPUD1, NT5C2, STK39, ELOVL4, CYFIP1, TTC21B, NMNAT3, CACNA1A, ALKBH2, GCAT, CHRNA3, DNASE1, ACADSB, PPP1CA,
RGS6, C2CD4A, ADH7, WNT16, PCSK6, SLC6A20, DACT1, PMVK, S100A6, TRPV5, RRAGD, PHLPP1, AEBP1, TNFSF4, SOX5, WIF1, TPM1, RAP2B, GAS2, LGALS13, DRD5, CCAR2, TFB2M, SULT1C4, ANOS1,
IL15RA, SETDB1, TRPV6, GPR3, NCSTN, NUPR1, DES, SLC22A17, NDUFS4, CDIPT, SRSF10, P2RX5, PCYT1A, RBM8A, PSENEN, CASP6, ADAMTS2, MIP, RPSA, PLA2G6, RGS1, HNRNPA1, F11, LTBR, MAP3K8,
ASMT, TLR10, SKP1, PAX8, H1-1, NIT1, NAPRT, DR1, PIKFYVE, MKI67, BCKDHB, GABRB3, SRD5A2, ERCC1, NPW, LIPN, INHBB, ASB2, HAO1, SYT4, CPA1, KRT14, MICU1, LACC1, ZFHX3,
SLCO2B1, IGFALS, ADAR, TNFSF8, PRSS2, FBXL3, FUS, RAB3IP, DUSP5, TKFC, TMEM67, INHBA, ARF6, IL26, SLC8A1, ADAMTS7, NSDHL, CALCA, MED20, CPS1, ENO3, STK24, PTF1A, BMPR1B, TBXA2R,
KLF13, PNPLA8, SCP2, NCR3, TFF2, MYL3, ADCYAP1R1, NAIP, YWHAG, ACKR1, NDUFS3, MUL1, PODXL, KCNB1, ACTN4, APELA, PDIA4, L1CAM, ABCB10, LPCAT2, FTL, MUC4, SERPINA4, PTBP2, ICAM2,
ADH5, IL2RB, IL17RC, ATG10, AICDA, PGK2, MAPK8IP1, PPP6R3, LOC102723996, STRADA, PLCB1, HAGH, GPC1, CCND3, CSN1S1, SLC25A10, ACSBG1, ACVR1, AKR1B10, P4HA2, ACKR3, XPO1, MYL1, ASGR1, BLK,
IL22RA1, PKNOX1, LPAR3, RNASEL, TGFBI, CUL1, METTL4, RGS7, FZD5, IL2RG, BAK1, TDG, HAND2, PRDX6, SLC22A7, ZFYVE1, SOCS7, GPR132, HJV, PLCG2, KMO, PBRM1, SELENOF, LYZ, SOX10,
FLT3LG, C1QTNF7, DGKG, C5, BST1, SLCO1C1, KCND2, PHACTR1, NLRC3, SHOX2, COL11A1, HDLBP, KCNH1, TOP2A, KMT2C, MPPE1, MATK, CREB3L4, DECR1, TUG1, STAB2, IFI16, GNAO1, HTR7, WIPI1,
VMP1, EZR, GCH1, PEX16, SRSF3, OTOP1, VCP, HBD, BATF, IL17RB, SLC38A9, CYBRD1, IRAK2, GLUD1, CD5, CEACAM1, HEY1, MAPKAPK2, HMCES, WNT7B, ENDOG, PAX2, FNDC4, INVS, RHOQ,
UBE2E2, CPEB4, KRT5, RBX1, VIPR1, NFE2L3, IL18RAP, SMAD5, LLGL1, ANG, DYRK1B, P2RY6, CACNA1G, RALA, SLC2A6, KIDINS220, HDAC7, SLC13A2, CIITA, ATF6B, LRPAP1, AQP1, NPM1, CD2, MTMR9
